MicroRNA MIRLET7 family
Homo sapiens, HGNC gene groups

References: PMID:22617875.

Identifier: HGNC group 1697
Parent terms: subgroup of MicroRNAs (MIR)

Members (12):
- MIR98 (microRNA 98)
- MIRLET7A1 (microRNA let-7a-1)
- MIRLET7A2 (microRNA let-7a-2)
- MIRLET7A3 (microRNA let-7a-3)
- MIRLET7B (microRNA let-7b)
- MIRLET7C (microRNA let-7c)
- MIRLET7D (microRNA let-7d)
- MIRLET7E (microRNA let-7e)
- MIRLET7F1 (microRNA let-7f-1)
- MIRLET7F2 (microRNA let-7f-2)
- MIRLET7G (microRNA let-7g)
- MIRLET7I (microRNA let-7i)
